TP73 (tumor protein p73)
Homo sapiens, UniBind robust binding sites

Method: ChIP-seq peaks with a well-placed motif match, within 1000 bases of a transcription start site; from most of the collection's experiments

Genes with a site, most supported first (1407):
AL162741.1 MIR34AHG LNCTAM34A CROCCP3 LOC107984928 GRHL3 FGR PTAFR ENSG00000270605 RNF19B INPP5B LINC01707 LCE1E PMVK AL451085.1 MIR9-1HG FCRLA RGS16 DDX59 DDX59-AS1 ENSG00000203709 ENSG00000277563 ZNF25 ZNF25-DT TFAM
TSPAN14 CFL1P1 FAS ACTA2 IFIT3 PANK1 PANK1-AS1 LZTS2 PIDD1 TRIM22 LOC124902629 ENSG00000289919 MIR6073 DDB2 CLP1 LPXN ZFP91 MRPL49 FAU SLC25A45 FRMD8 ENSG00000290057 SCN4B ENSG00000149557 DCP1B
AC005342.1 LINC02367 AC009533.3 AC009533.4 ENSG00000256056 CPNE8 AC008147.1 ENSG00000290754 MBD6 DDIT3 MDM2 E2F7 APAF1 IKBIP RPL9P24 ENSG00000280138 USPL1 ENSG00000270008 CKAP2 CKAP2-DT TRAJ8 TRAJ7 LOC105370489 ENSG00000258563 ENSG00000289208
EIF2B2 AF111169.3 ARPP19 RPS27L AEN TEDC2-AS1 ZC3H7A SLC12A4 ENSG00000197943 CMPK1P2 TMEM95 AC026954.3 ENSG00000290056 LINC03146 TRAF4 AC010761.2 FLOT2 AC024267.6 MIR6867 ENSG00000289252 LOC101927557 RNF43 LINC02875 FDXR TEPSIN
NDUFAF8 PMAIP1 GNA15-DT ZNF561 ZNF561-AS1 GDF15 ENSG00000266904 ZNF56P AC005757.1 BBC3 BAX AP2A1 KLKP1 RNASEH1 RNASEH1-DT ENSG00000286905 ENSG00000289082 SFXN5 DCAF17 METTL8 ABCA12 SP110 GPR55 PCNA UQCC1
ENSG00000224565 SSR4P1 ENSG00000275942 ENSG00000277941 LIF LIF-AS2 APOBEC3H GPX1 ENSG00000285685 AC134508.1 GBE1 GCSAM TBILA GOLIM4 ENSG00000226859 LINC02028 ENSG00000249673 CPEB2-DT PI4K2B SPATA18 ENSG00000248763 RNU6-520P TET2 PURPL AC008875.1
ANKRA2 UTP15 ENSG00000277188 SEMA6A SEMA6A-AS2 ENSG00000248752 SRA1 ENSG00000275871 MIR143 ENSG00000247699 CCNG1 ENSG00000254186 RNA5SP200 AC025752.1 MGAT1 ENSG00000260455 LOC105374971 CDKN1A PTCHD4 AL353138.1 CDC50A ASCC3 ENSG00000260000 SESN1 REV3L
TRAF3IP2-AS1 LOC124901527 ARID1B ENSG00000196295 ENSG00000281039 PPIA CCM2 PMS2P3 RNU6-532P MUC17 SERPINE1 ENSG00000226965 CAV2 TNFRSF10B TNFRSF10B-AS1 TMEM68 AC084082.1 PVT1 MIR1204 RN7SL592P RIC1 INCR1 CCL27 ENSG00000228248 SYK
TRIM32 ASTN2 LINC02846 MIR1587 EDA2R ANKRD65 MEGF6 TP73 CEP104 DFFB ENSG00000270330 ENSG00000280113 AL139424.3 MFN2 AL096840.2 SNORA59A DHRS3 ENSG00000288927 AC254633.1 CTRC ENSG00000235084 ENSG00000237301 FBLIM1 RNU1-1 AL137802.2
RCC2 ENSG00000290096 KLHDC7A ENSG00000240490 TMCO4 RNF186-AS1 ENSG00000283234 MIR3115 ENSG00000289014 SRSF10 ZNF683 RPS6KA1 SFN LOC105376892 SNHG12 SNORA16A AC092265.1 MIR4420 ENSG00000229167 SYNC AC114489.1 S100PBP YARS1 MACF1 LOC100128362
AL391730.2 RPS8 AL592166.1 SNORD55 PLK3 AL691459.1 ENSG00000290466 EPS15-AS1 SLC25A6P3 ENSG00000224680 RNU7-95P GLIS1 AL357673.2 AC096536.3 AL390243.1 HSD52 PATJ ALG6 ENSG00000116652 ROR1-AS1 CRYZ TYW3 DNAI3 BCL10 ENSG00000223653
AC092807.1 CLCA2 CLCA4 ENSG00000233235 ZNF326 ENSG00000228175 SLC44A3-AS1 CNN3 ENSG00000230434 AL683887.1 ENSG00000227832 CSF1 CD53 Y_RNA INKA2 INKA2-AS1 MRPL53P1 RN7SL420P LINC02868 ENSG00000187481 RNVU1-6 ENSG00000233396 AC239799.2 FALEC MCL1
LCE3E LCE1B S100A2 AQP10 SHC1 IFI16 ENSG00000279430 TAGLN2 RPL27AP2 AL121987.1 ENSG00000238022 AL358115.1 SCYL3 ENSG00000226967 MIR3120 MIR214 TNFSF4 PRDX6-AS1 MR1 ENSG00000289099 DENND1B ENSG00000229747 LOC124900414 MROH3P PHLDA3
ENSG00000223396 MIR5191 MDM4 ENSG00000237074 ENSG00000236911 ENSG00000225712 MIR205 HHAT ENSG00000226211 ENSG00000227925 CAPN2 FBXO28 LOC101927164 LOC102723834 AC099066.1 MIR6741 ENSG00000213032 ACBD3 CDC42BPA AL136379.1 RNF187 ENSG00000279306 AGT LGALS8 CHRM3
CHRM3-AS2 LINC02897 LOC105376381 MIR548Q NUTF2P5 ENSG00000229751 LINC02643 KIAA1217 SVIL RPL37P18 AL139237.1 LINC02659 FRMPD2 ARHGAP22 WDFY4 AC069547.2 SGMS1 ENSG00000289527 EGR2 AC022387.2 MYPN TYSND1 ENSG00000289592 LOC124902572 RPS7P9
AL136982.3 ENSG00000234192 KIF20B AL157400.3 AL157396.1 HOGA1 ENSG00000249967 SLC25A28 ENSG00000260475 BLOC1S2 OLMALINC ENSG00000289301 RNU2-43P BTRC SLC68A1 ENSG00000166272 ENSG00000228261 ITPRIP ENSG00000288938 ENSG00000230165 ABLIM1 RPL17P36 FGFR2 MIR4296 ENSG00000230098
LINC01164 RN7SL838P CTSD AC068580.1 LSP1 TRPC2 TPP1 AC091564.6 LINC02709 SBF2-AS1 AC011092.3 DKK3 AC124276.1 MIR6124 BTBD10 AC021269.3 ENSG00000253072 BBOX1 LOC124902847 PAMR1 AL135934.1 CD82 AC044839.2 DGKZ RNU6-899P
FADS3 MTA2 OTUB1 FLRT1 PRDX5 TRMT112 RPS16P6 ENSG00000279243 AP000769.6 SYT12 PPP1CA PITPNM1 NDUFS8 GLTC1 LINC02953 AP001271.1 ENSG00000279459 PDE2A PDE2A-AS1 ARAP1 TSKU TSKU-AS1 ME3 MIR4490 FAT3
ENSG00000278953 ENSG00000255515 MRE11 ANKRD49 C11orf97 ENSG00000245552 ENSG00000240652 ZC3H12C POU2AF1 LOC100132078 MIR34BHG PTS AP002840.2 AP002840.1 AP002755.1 ENSG00000252870 FXYD2 AP003392.4 MIR100HG UBASH3B JHY ENSG00000255188 WNT5B ENSG00000256721 AC005865.2
ENSG00000291189 PLEKHG6 SCNN1A ENSG00000256004 MAGOHB ERP27 EPS8 ETNK1 ETNK1-DT LINC02909 ENSG00000255968 C12orf71 ENSG00000274293 AC025031.4 AC008083.3 AC004241.4 RACGAP1 KRT89P KRT5 MAP3K12 ZNF385A AC079313.2 STAT6 SLC16A7 TAFA2
RPL14P1 ENSG00000255642 RXYLT1-AS1 AC135279.4 RPL7P39 AC135895.1 RPL21P18 RNU6-1271P ENSG00000289040 LOC124900326 AC090679.2 AC010201.1 LINC00615 NTN4 ELK3 RNU4-41P GOLGA2P5 DRAM1 ISCU CORO1C SLC8B1 ENSG00000255830 WSB2 HSPB8 PRKAB1
PRKAB1-AS1 TRIAP1 GATC Metazoa_SRP AC145423.3 ENSG00000278866 ENSG00000279171 ENSG00000255933 AL161893.1 ENSG00000237879 ANKRD26P4 AL161891.1 AL161716.1 AL590064.1 ELF1 KBTBD6 KBTBD6-DT DGKH FHP1 LOC105370185 CAB39L SETDB2 THSD1 ENSG00000290856 TRIM60P19
BCRP9 ENSG00000223880 AL139035.2 ENSG00000279965 AL353704.1 ADPRHL1 ENSG00000259060 RNASE7 ZNF219 TMEM253 TRAJ34 TRAJ33 TRAJ25 TRAJ24 TRAJ23 LOC105370409 AL161663.2 AL133372.2 ENSG00000239323 ENSG00000258300 AL133304.3 AL392023.2 LINC02303 ENSG00000214900 LINC00640
FRMD6 AL365295.1 LINC00216 ENSG00000258892 RAB15 ENSG00000270975 AL133445.2 MAP3K9 ACOT6 TMED10 AL691403.2 LINC01629 AL049775.2 FLRT2 FLRT2-AS1 ENSG00000275198 DGLUCY AL135818.2 BDKRB1 AL132819.1 SLC25A29 BEGAIN XRCC3 AL512356.4 IGHV3-32
IGHV3-63 SNORD64 PWAR5 UBE3A NSMCE3 ENSG00000288726 NOP10 NUTM1 LINC02345 ENSG00000279409 TRPM7 LOC128092252 RPL32P30 RPS13P8 AC090518.1 AC025271.4 ENSG00000273721 AC069368.2 SPG21 RNU5A-1 LOC105370873 ENSG00000245750 ENSG00000260576 ENSG00000287503 RASGRF1-AS1
EFL1 ENSG00000289704 ENSG00000291212 ENSG00000259367 MFGE8 MIR9-3HG RNU6-1186P AC015660.5 MEF2A ENSG00000278995 MRPS34 NUBP2 KREMEN2 DPPA3P6 AC087190.2 ENSG00000261759 DNAH3 ENSG00000260395 USP31 RN7SL557P IL21R CLN3 ENSG00000261832 ATP2A1 ENSG00000252461
ATP2A1-AS1 MYLK3 ENSG00000260450 ENSG00000243609 ADCY7 CYLD-AS2 HNRNPA1L3 MTCH2P4 CHD9NB ENSG00000280454 ENSG00000245694 AC106742.1 ADGRG1 ENSG00000260068 VAC14 ATXN1L AC009127.1 ENSG00000279757 AC009120.5 ENSG00000261458 AC108097.1 MIR7854 ADAD2-AS1 AC092275.1 LOC101927793
RNU6-430P SMG6 TRPV1 AC004706.1 MIR4520-1 MIR4520-2 TMEM107 ELAC2 PEMT EVPLL ENSG00000291090 PRPSAP2 KCNJ12 ENSG00000263370 BLMH RNF135 AC138207.4 AC004253.2 ENSG00000280245 AC024610.2 RFFL AC022916.4 SLFN12L KRT15 ENSG00000278954
GAST RNA5SP442 MIR2117HG MIR2117 DHX8 HDAC5 NMT1 DCAKD HEXIM2-AS2 MRPL27 MYCBPAP AC021491.1 AC034268.2 MIR3614 AC004584.3 CUEDC1 MIR4736 TSPOAP1-AS1 RAD51C PPM1D EFCAB3 MRC2 ENSG00000279713 DNAJB6P8 AMZ2P1
AXIN2 ENSG00000264630 ENSG00000289587 AC006947.1 LOC124900398 AMZ2 AC005332.1 ENSG00000289371 CD300H NHERF1 SAP30BP-AS1 H3-3B UNK MIR4738 ENSG00000267426 CDK3 EVPL SRP68 ENSG00000267376 PRPSAP1 PRCD CYGB AC015802.5 MXRA7 AC005837.4
AC111182.2 AC111170.1 SEPTIN9 AC100791.2 ENSG00000262000 ENSG00000271340 ENSG00000266445 ENSG00000222174 EMILIN2 ENSG00000289061 ENSG00000177337 DLGAP1-AS6 AC006566.1 AP001120.1 KCTD1 AC090206.1 ENSG00000280365 AC091151.1 SLC14A1 LOC124904294 MTCO2P2 AC012433.2 C18orf54 STARD6 TCF4
TCF4-AS1 LINC01416 AC009271.1 LOC124900406 AC010776.3 AC090409.1 SERPINB5 SERPINB13 LOC124904358 ENSG00000264116 AC027575.2 PARD6G BSG ENSG00000252408 KDM4B HSD11B1L DUS3L MARCHF2 AC008759.3 AC020931.1 ICAM4 YJU2B ENSG00000279748 NWD1 MYO9B
NIBAN3 ENSG00000241464 MIR3189 ENSG00000268193 AC011477.9 AC010511.1 RN7SL789P MIR6887 ZNF383 FBXO27 AC092071.1 AXL HNRNPUL1 B3GNT8 RPS19 ZNF575 ENSG00000288773 IRF2BP1 SLC1A5 AP2S1 ZNF473-AS1 SIGLEC14 ZNF766 RNU6-698P MIR512-1
ZNF524 ZNF581 ENSG00000268205 RPL30P3 ENSG00000242136 TAF1B AC068286.2 RNA5SP86 ATAD2B UBXN2A TP53I3 FAM228A LOC105374328 WDR43 SNORD53 SNORD53B RNA5SP90 RASGRP3 ENSG00000280276 ENSG00000225900 LINC01819 LOC124907760 ENSG00000239332 AC073283.2 ACYP2
CIMIP6 RTN4 RNU6-612P RN7SL632P AC107081.4 MIR5192 ENSG00000233716 VPS54 LINC02245 SLC1A4 LOC105369167 RNA5SP96 RNU6-1216P GMCL1 SNRNP27 ENSG00000226186 AC007881.2 AC012366.1 MTHFD2 INO80B INO80B-WBP1 EVA1A AC022210.2 CAPG EIF2AK3-AS1
PDCL3 LOC105373508 AC007278.1 LINC01935 AC068057.1 ENSG00000235319 AC108058.1 RPL27AP4 IL38 QTMAN ZEB2 ENSG00000228236 RNU6-601P RND3 LINC01920 AC104777.1 RBMS1 AC019197.1 COBLL1 METTL5 RPS15P4 LOC100289479 MIR6512 COL3A1 SLC39A10
PGAP1 ENSG00000225421 CFLAR TMEM237 AC007279.2 ENSG00000229647 ACADL AC108066.2 AC079610.2 IGFBP2 CXCR2 TTLL4 LOC105373888 ENSG00000231802 ENSG00000233751 MIR5702 RHBDD1 HTR2B CHRNG AC097713.1 ENSG00000280744 IQCA1-AS1 ENSG00000288857 AC124861.1 ENSG00000288577
ENSG00000224711 PLCB4 PAK5 AL158042.1 AL121582.1 CST9LP2 ENSG00000279322 RN7SL594P ZNF337 ENSG00000226465 HM13-AS1 FOXS1 AL133343.1 EFCAB8 AL031668.1 NCOA6 PROCR BLCAP AL109614.1 ADIG ENSG00000289012 ENSG00000229976 AL035665.2 MIR6871 CCN5
WFDC5 EYA2-AS1 LOC100131496 AL161937.1 LINC01275 RN7SL636P MIMS2 MIR548X AP000402.1 AP001596.1 MAP3K7CL GRIK1-AS3 AP000254.2 ENSG00000238220 RPS5P2 AP000317.1 MORC3 AP000692.2 HLCS ENSG00000289927 KCNJ15 ENSG00000205622 ENSG00000238141 ENSG00000255568 ENSG00000227702
LINC00112 LINC00479 AP001046.1 LINC01679 AATBC AGPAT3 SLC19A1 ADA2 CCDC74BP1 RNA5SP493 ENSG00000289564 IGLV6-57 TPST2 MIATNB ENSG00000276991 ENSG00000279699 CASTOR1 Z82244.2 MTCO1P20 CSNK1E SNORD83B ENSG00000235513 POLDIP3 Z93241.1 RNU12
ARFGAP3 SHISAL1 KIAA0930 AL008718.2 LOC730668 ENSG00000241990 BRD1 MOV10L1 ITPR1 ITPR1-DT ENSG00000236152 HRH1 CSTBP1 AC022001.2 TMEM40 RNA5SP124 ENSG00000289130 NEK10 ENTPD3 AC099541.1 TRAK1 ENSG00000232354 ENSG00000285539 ALS2CL CCDC12
MRPL57P3 DHX30 CAMP SHISA5 COL7A1 SLC25A20 INKA1 SEMA3F AC096920.1 ITIH4 ERC2-IT1 ACOX2 PRICKLE2-AS3 AC112219.2 AC021660.4 AC079382.2 DZIP3 ENSG00000240471 HCLS1 MIR544B RNA5SP137 SLC41A3 LOC124909425 RAB7A BFSP2-AS1
ENSG00000243832 PPP2R3A PCCB ENSG00000249540 RNU6-509P ANKUB1 LINC01998 GPR87 AADAC AC117394.2 ENSG00000289885 ENSG00000290079 ENSG00000240875 LINC02029 PTX3 IQCJ-SCHIP1 AC092943.2 SCHIP1 ENSG00000238837 AP2M1 AC107294.3 ENSG00000233565 ENSG00000223812 LOC102724877 APOD
SDHAP2 ENSG00000224614 ZDHHC1P1 NAA50P2 ENSG00000289828 UVSSA FAM193A LRPAP1 LINC02517 SLC2A9 LINC02493 RNA5SP157 ATP5MGP3 ANAPC4 SEL1L3 AC093606.1 AC095057.4 RBM47 ENSG00000289761 TMEM33 ENSG00000249771 LOC105374428 AC104066.4 HOPX IGFBP7-AS1
G3BP2 USO1 ENSG00000289379 AC092542.1 MIR575 PLAC8 C4orf36 SMARCAD1 SMARCAD1-DT ENSG00000286124 MTND5P5 SGMS2 CYP2U1-AS1 ENSG00000248716 ENSG00000223006 TNIP3 LINC01091 HSPA4L AC078850.2 LOC105377451 TBC1D9 ENSG00000273472 RPL5P13 PRMT9 FBXW7
AC096736.1 GASK1B-AS1 LINC01179 AC084724.1 AC106895.1 MIR1305 AC074194.1 LRP2BP ENSG00000250971 LOC105377603 ZFP42 AC122719.3 AC025183.3 LINC02236 CMBL LINC01513 ENSG00000248145 RETREG1 RETREG1-AS1 AC022113.1 ENSG00000243538 LOC646012 AC022447.6 UGT3A1 EGFLAM-AS1
GHR ENSG00000286048 ENSG00000249069 ENSG00000249410 ENSG00000237705 PDE4D ENSG00000248884 FCHO2 ENSG00000272081 ENSG00000249293 ZBED3-AS1 SERINC5 ENSG00000288741 PCBP2P3 ENSG00000276426 ENSG00000289274 AC099509.2 ENSG00000254106 HMGN1P13 ENSG00000251099 MCC CEP120 CSF2 LINC02863 ENSG00000250244
ENSG00000280104 STING1 FGF1 ENSG00000287630 ADRB2 ENSG00000241907 SYNPO AC091962.1 ENSG00000270560 TENM2 ENSG00000279739 LCP2 AC011410.1 ENSG00000249031 ENSG00000291283 ENSG00000253908 BTNL8 AL359852.2 WRNIP1 RNA5SP201 F13A1 ENSG00000219993 AL139807.1 ENSG00000282024 NUP153
ENSG00000272269 RNU6-263P RNF144B SLC17A1 H1-2 H2AC10P H2BC10 ENSG00000290789 H2BC12 H4C11 H4C13 TAP1 PSMB9 RPS10P13 PANDAR MIR4462 LOC105379699 PEX39 CUL9 ENSG00000231881 ADGRF5 DST EEF1B2P5 ENSG00000289911 EYS
LOC124901508 EIF3EP1 RNU6-975P MIR4463 SNHG5 PNRC1 MIR4643 ENSG00000233797 PRDM1 RPS24P12 TRAF3IP2 LINC02541 ENSG00000275339 AL078590.1 TXLNB ENSG00000234147 LOC105378066 Z97205.1 BX322234.2 ADAP1 AC074389.3 LFNG LINC02983 ENSG00000273084 LINC03016
ENSG00000271526 LOC124900237 CRPPA AC010082.1 RAPGEF5 CREB5 AC006960.3 LINC01449 LUARIS ENSG00000242948 TNS3 ENSG00000285536 LINC01446 RAC1P9 EGFR ENSG00000249319 ENSG00000279005 GNAI1 RN7SL35P CROT TP53TG1 ENSG00000273623 ENSG00000276185 AC079760.1 OR2AE1
COPS6 CASTOR3P ENSG00000225807 TRIP6 MIR6875 RNA5SP237 ENSG00000236580 LINC01392 ENSG00000289578 ENSG00000224897 ENSG00000289434 AHCYL2 AKR1B10 LOC124900243 KRABD3 ENSG00000240132 PRKAG2-AS2 DNAJB6 AC087269.3 TRMT9B ENSG00000280215 RNU6-533P PLAT AC103843.1 ENSG00000233858
ENSG00000253455 ENSG00000253702 LOC105375826 RPL30P10 SULF1 XKR9 ENSG00000285579 AC013509.1 AC023200.1 ENSG00000253760 FABP5 ENSG00000275103 AC084346.1 PTDSS1 AP003469.3 CTHRC1 LOC101060000 LOC124902096 AC021733.4 PCAT2 ENSG00000278324 LINC02912 MIR1206 MIR1207 MIR1208
AC100822.1 ENSG00000200304 MINCR AC109322.2 PLEC MIR661 PARP10 GPT KANK1 LOC124902108 ENSG00000230365 ENSG00000223672 AL442638.1 ACER2 AL391834.3 IFNA14 TUSC1 APTX MYORG HRCT1 ZNF658 ENSG00000233933 RNU6-1035P ENSG00000288903 AL162585.1
ENSG00000290644 NINJ1 MIR6081 RNA5SP288 HSD17B3 LPAR1 TNFSF8 AL157829.1 DAB2IP RABGAP1 ENSG00000286718 RABEPK DYNC2I2 LINC01503 NCS1 NUP214 ENSG00000285287 ENSG00000288841 RNU6ATAC RXRA MIR4669 AL669970.2 NACC2 SEC16A LCN15
ENSG00000228459 SHROOM2 ENSG00000288817 CLTRN NHS PPP4R3C LOC100420325 AL592164.2 ENSG00000228780 PINCR ENSG00000237206 AL023574.1 PORCN ENSG00000279422 ENSG00000229324 ENSG00000223650 SATL1 Z83818.2 TAF7L TCEAL7 ENSG00000289923 LOC101928335 RNA5SP513 RNU4-44P DUSP9
RN7SL687P IDH3G SSR4 FLNA F8 H2AB1 F8A1
